# sterol biosynthetic process

Organism: Candida parapsilosis CDC317
Source: Gene Ontology annotations
Aspect: biological process
Evidence codes: IEA electronic annotation

The chemical reactions and pathways resulting in the formation of sterols, steroids with one or more hydroxyl groups and a hydrocarbon side-chain in the molecule.

Genes annotated directly (3):
- ERG1 (squalene monooxygenase): acts upstream of or within, IEA
- ERG24 (delta(14)-sterol reductase): acts upstream of or within, IEA
- ERG4 (delta(24(24(1)))-sterol reductase): acts upstream of or within, IEA

Further genes annotated to more specific terms (3):
- UPC2 (Upc2p)
- ERG3 (C-5 sterol desaturase)
- DAP1 (Dap1p)

Identifier: GO:0016126
Synonyms: sterol anabolism; sterol biosynthesis; sterol formation; sterol synthesis
Parent terms: is a steroid biosynthetic process; is a sterol metabolic process
Child terms with annotated genes: ergosterol biosynthetic process (3)
